Organism: Homo sapiens
Source: Harmonizome dataset GeneRIF Biological Term Annotations
Set type: biological term
Association: gene-biological term associations from literature-supported statements describing functions of genes
Measurement: association by literature curation

Genes (9):
- ABCB1 (ATP binding cassette subfamily B member 1)
- CYP2C19 (cytochrome P450 family 2 subfamily C member 19)
- CYP2C9 (cytochrome P450 family 2 subfamily C member 9)
- CYP2D6 (cytochrome P450 family 2 subfamily D member 6 (gene/pseudogene))
- CYP3A4 (cytochrome P450 family 3 subfamily A member 4)
- CYP3A5 (cytochrome P450 family 3 subfamily A member 5)
- CYP3A7 (cytochrome P450 family 3 subfamily A member 7)
- NR1I2 (nuclear receptor subfamily 1 group I member 2)
- POR (cytochrome p450 oxidoreductase)

Gene set: cyp3a
